xylitol transmembrane transport
Saccharomyces cerevisiae S288C, Gene Ontology annotations

The directed movement of a xylitol across a membrane. Xylitol is a polyalcohol (pentane-1,2,3,4,5-pentol), produced by hydrogenation of xylose.

Identifier: GO:1902341
Parent terms: is a polyol transmembrane transport; is a carbohydrate transmembrane transport
Aspect: biological process
Evidence codes: IGI genetic interaction

Genes annotated directly (2):
- HXT11 (hexose transporter HXT11): involved in, IGI with HXT13, HXT4, HXT1, HXT5 PMID:26996892
- HXT15 (hexose transporter HXT15): involved in, IGI with HXT13, HXT4, HXT1, HXT5 PMID:26996892
